Organism: Mus musculus
Source: miEAA, GO Annotations indirect mature

microRNAs (15):
- mmu-let-7e-5p
- mmu-miR-149-5p
- mmu-miR-182-5p
- mmu-miR-1b-5p
- mmu-miR-203-3p
- mmu-miR-24-3p
- mmu-miR-27a-3p
- mmu-miR-3097-5p
- mmu-miR-425-5p
- mmu-miR-466b-3p
- mmu-miR-466c-3p
- mmu-miR-466f-3p
- mmu-miR-466m-3p
- mmu-miR-466o-3p
- mmu-miR-466p-3p

microRNA set: positive regulation of nucleotide-binding oligomerization domain containing 1 signaling pathway (GO:0070430)
